# CREBBP

Organism: Homo sapiens
Source: Harmonizome dataset Pathway Commons Protein-Protein Interactions
Set type: interacting protein
Association: protein-protein associations from low-throughput or high-throughput protein-protein interaction data
Measurement: association by data aggregation

CREB binding protein. This gene is ubiquitously expressed and is involved in the transcriptional coactivation of many different transcription factors. First isolated as a nuclear protein that binds to cAMP-response element binding protein (CREB), this gene is now known to play critical roles in embryonic development, growth control, and homeostasis by coupling chromatin remodeling to transcription factor recognition. The protein encoded by this gene has intrinsic histone acetyltransferase activity and also acts as a scaffold to stabilize additional protein interactions with the transcription complex. This protein acetylates both histone and non-histone proteins. This protein shares regions of very high sequence similarity with protein p300 in its bromodomain, cysteine-histidine-rich regions, and histone acetyltransferase domain. Mutations in this gene cause Rubinstein-Taybi syndrome (RTS). Chromosomal translocations involving this gene have been associated with acute myeloid leukemia. Alternative splicing results in multiple transcript variants encoding different isoforms. [provided by RefSeq, Feb 2009] (NCBI Entrez Gene Database, 1387)

Genes (440):
RBBP4 NFE2L2 HNF1B HOXB6 NCOA3 IMPDH2 ABCC9 DYNLL1 FAM117A CITED1 EGR1 HDAC3 NFYB HOXB3 ONECUT1 CDK7 GMEB1 MED24 AP1B1 LYN PTOV1 NPAT HOXB9 HOXA11 SMARCC1
PIAS3 NMI POU2F3 RPS6KA2 DNAJB1 GLCCI1 CHUK GLI3 CCNJ SREBF1 NCOA1 NCOR2 DYRK1B NR3C1 HNF1A ATF2 TACC2 SLC1A2 DDX17 PSMC5 GABPA CCND1 CARM1 WDR5 PELP1
CCNE2 RPS6KA3 HLF LDLR NFKB2 WRN CDK8 TECR MAPK10 MTDH STAT2 HMGB2 CDT1 GAK STAT1 DEK HSPA1B TP53 CITED4 CDC16 MAPK14 HOXB7 BCL6 LIG4 FOXH1
ZBTB17 H2BC5 SH3GL1 PRLR ABCD3 MAFB HDAC2 HNF4A CDH2 COPS2 H3C15 GOLGA2 ALX1 CDX2 CNOT3 MAFK HOXB2 NPAS2 CDKN2A CPAP EIF2B1 KAT5 JUNB KAT6A CDKN1A
ZCCHC12 NOTCH1 JUN IKBKG PML PRKAR1A BMI1 RBBP7 HSPA8 ELAVL1 CCNB1 IRF7 HES6 MIER1 ZNF516 PTMA H2BC26 FOXK1 MTF1 SERTAD1 PTMS CDC25B CDK3 IRF1 HOXA9
EP400 ATXN3 FAM117B IRF9 H3-3A RB1 BRCA1 KAT8 BCL3 DDX5 RELA CDKN1C SS18L1 FOXO3 AKT1 ZNF639 CCNA2 MSH6 IRF5 ABCA1 SKI TCOF1 ESR1 EWSR1 SRF
UBTF IFNAR2 IKBKB NKX2-1 THRA GCM1 HTT CCNB2 TROAP GTF2B ZBTB2 MED1 CRX CTBP2 SMAD3 E2F1 DCP1A PPARG AKAP11 HOXD4 AIRE MAF CUX1 MAP3K5 RUVBL1
KLF13 FOSL1 PSME3 SMARCA4 VDR SERTAD3 TRIM21 RPS6KA1 MAML1 KLF8 RXRG WDR6 PLAGL1 EID3 RBL2 PPP1R3F DDB1 POT1 PTGES3 HDAC1 SMARCC2 POU1F1 POLR2A YWHAH CKS1B
MYC STAT5B PROX1 MKNK1 CCNE1 TRIP4 CEBPB FNTB REL CTBP1 MYB STAT3 CAMK4 FNTA DYRK1A PRKCD TP73 CDK13 PIAS1 TBX21 USP11 SPIB CSNK2A1 NFATC2 SIRT1
ITPK1 DACH1 MECOM SMARCB1 PCMT1 H2BC15 GATA2 WT1 GET1 H4C6 CDKN1B NFIC PRKACA FGFR1 FOXO1 H1-4 GMNN RUNX1 ATAD3B FOS TCF3 MYBL1 SP1 TBK1 CSNK2A2
HSP90AA1 XRCC6 SOX9 CDC27 LZTS2 CCNC TDG KAT2A APC EID1 H2BC9 CDK5RAP3 PPARA STAT6 PAX5 MAVS PBX1 MNAT1 NUP98 TCF12 SIPA1L1 ANAPC7 RXRA RBL1 KIAA0232
ESR2 CPSF6 CCDC8 H2BC21 MBD2 MYBL2 NFE2 TAF6L HOXA10 BMAL1 CTNNB1 NFATC4 H2BC12 PYGO2 GRIP1 ETS1 KMT2A SMAD1 H2BC14 HIF1A SREBF2 RPS27A TRERF1 H2BC7 PARP1
HIPK2 KPNA6 HMGA1 RARA HOXD10 SP3 CALCOCO1 FOSB SOX4 YY1 H2BC17 RBCK1 HSF1 HSP90AB1 KDM3B PAPOLA JDP2 HOXB4 HMGB1 H3-4 SIPA1L2 TBP ANAPC5 CDC20 TP53RK
NFIA ANAPC2 TLR2 MSX1 CREB1 TRIP10 FOXM1 SMAD2 NCOA2 NCOA6 MDM2 MYOD1 HOXD12 PPARGC1A H3C2 SKP2 HCK MSH2 ATF3 STAT4 TFF1 SRC NAP1L1 HOXB1 H2BC11
EBF1 N4BP2 EP300 ATF4 MED25 KHDRBS1 SNIP1 MAFG NEUROG1 CEBPD SRCAP CNTN2 MYH9 RNF169 STAT5A SERTAD2 HBP1 HSPA1L GATA1 ATF1 ACTA2 ELK1 UBC SPI1 MAPK15
SKP1 KPNA2 RUNX2 ING1 NLK H2BC1 H2BC18 MAML2 SMAD4 EPAS1 BNIP3L HSPA2 KLF5 TGS1 MDC1 CITED2 FAM53C SIPA1L3 FHL2 ENAH KLF4 KAT2B ATG3 DYNLL2 MED15
DAXX AR SETD1A E2F5 DCAF7 MED21 ELF3 RPA2 CEBPA KLF1 NCOR1 PHOX2A HOXD13 CKS2 RPS6KA5 SND1 IRF3 GMEB2 FOXO4 MGMT CSK MEIS1 ACVR1 NR5A1 CRTC2
H2BC3 E2F3 CDK2 MSL3 SUV39H1 CDH1 RAC3 MED6 CREM SMARCA2 RAD23A TRIM28 ETS2 RECQL H2BC13

Link: http://www.ncbi.nlm.nih.gov/gene/1387
